Organism: Aspergillus nidulans FGSC A4
Source: Gene Ontology annotations
Aspect: molecular function
Evidence codes: IEA electronic annotation

Genes annotated directly (2):
- ANIA_09038: enables, IEA
- ANIA_03778 (protein cnxE): enables, IEA

GO term: molybdopterin adenylyltransferase activity
Catalysis of the reaction ATP + molybdopterin = diphosphate + adenylyl-molybdopterin.
Identifier: GO:0061598
Parent terms: is a adenylyltransferase activity
